Organism: Sus scrofa
Source: Gene Ontology annotations
Aspect: molecular function
Evidence codes: IBA biological aspect of ancestor; IEA electronic annotation; ISS sequence or structural similarity

Genes annotated directly (1):
- DESI2 (desumoylating isopeptidase 2): enables, IEA; ISS

Genes annotated directly: enables, IEA (11):
ATXN3, OTUD5, OTUD7B, USP13, USP15, USP27X, USP36, USP7, USP8, USP9X, YOD1

Genes annotated directly: enables, IEA; IBA (5):
MINDY2, MINDY3, MINDY4, MINDY4B, MINDY1

GO term: K48-linked deubiquitinase activity
Hydrolysis of a ubiquitin unit from a ubiquitinated protein linked via the Lys48 residue of ubiquitin.
Identifier: GO:1990380
Synonyms: K48-specific deubiquitinase activity; K48-specific deubiquitinating activity; Lys48-specific deubiquitinase activity
Parent terms: is a deubiquitinase activity
